Organism: Homo sapiens
Source: Alliance of Genome Resources disease annotations
Evidence codes: IAGP association of genotype and phenotype; IEA electronic annotation

Associated genes (1):
- COL3A1 (collagen type III alpha 1 chain): implicated via orthology, IEA based on Col3a1 (Mmu) | implicated, IAGP

Disease: vascular type Ehlers-Danlos syndrome
An Ehlers-Danlos syndrome that has material basis in heterozygous mutation in the COL3A1 gene on chromosome 2q32 and that is characterized by the association of unexpected organ fragility (arterial/bowel/gravid uterine rupture) with inconstant physical features as thin, translucent skin, easy bruising and acrogeric traits.
Identifier: DOID:14756
Synonyms: AUTOSOMAL DOMINANT EHLERS-DANLOS SYNDROME, VASCULAR TYPE; autosomal dominant type IV Ehlers-Danlos syndrome; EDSVASC; Ehlers Danlos Syndrome, arterial type; Ehlers Danlos syndrome, Ecchymotic type; Ehlers Danlos syndrome, Sack Barabas type
Parent terms: is a autosomal dominant disease; is a Ehlers-Danlos Syndrome Type 4
